Carboxyamidotriazole CTD 00002547
Homo sapiens, Enrichr library DSigDB

Set type: genes related to a drug: targets, kinase assay hits, perturbation signatures and literature links
Resource: http://tanlab.ucdenver.edu/DSigDB/DSigDBv1.0/

Genes (15):
AKT1, CASP3, CCND1, CYP3A4, GALR3, HIF1A, IDH1, MAPK1, MAPK3, NR2E3, NR2F2, PARP1, PRNP, PTGER2, TDP1
